Organism: Homo sapiens
Source: miEAA, NPInter precursor

microRNAs (2):
- hsa-mir-181c
- hsa-mir-181d

microRNA set: PPP2R1B
